GO term: ubiquitin-dependent glycoprotein ERAD pathway
Species: Mus musculus
Database: Gene Ontology annotations
Description: An ERAD pathway whereby endoplasmic reticulum (ER)-resident glycoproteins are targeted for degradation. Includes differential processing of the glycoprotein sugar chains, retrotranslocation to the cytosol and degradation by the ubiquitin-proteasome pathway. A glycoprotein is a compound in which a carbohydrate component is covalently bound to a protein component.
Identifier: GO:0097466
Synonyms: ER-associated glycoprotein degradation; glycoprotein ERAD; gpERAD
Parent terms: is a glycoprotein catabolic process; is a ERAD pathway; is a response to glycoprotein
Child terms with annotated genes: mannose trimming involved in glycoprotein ERAD pathway (1)
Aspect: biological process
Evidence codes: IBA biological aspect of ancestor

Genes annotated directly (2):
- Edem3 (ER degradation enhancer, mannosidase alpha-like 3): involved in, IBA
- Edem2 (ER degradation enhancer, mannosidase alpha-like 2): involved in, IBA

Further genes annotated to more specific terms (1):
- Man1a (mannosidase 1, alpha)
